Compound: PD-173955
Species: Homo sapiens
Database: DSigDB
Evidence: kinase inhibitor profiling, Kinome Scan panel

Targets (116):
- ABL1 (ABL proto-oncogene 1, non-receptor tyrosine kinase): Kd 1.4 nM; Kd 1.3 nM; Kd 0.63 nM; Kd 0.88 nM
- ABL2 (ABL proto-oncogene 2, non-receptor tyrosine kinase): Kd 0.69 nM
- ACVR1 (activin A receptor type 1): Kd 160.0 nM
- ACVR1B (activin A receptor type 1B): Kd 96.0 nM
- ACVR2A (activin A receptor type 2A): Kd 10.0 nM
- ACVR2B (activin A receptor type 2B): Kd 9.1 nM
- ACVRL1 (activin A receptor like type 1): Kd 69.0 nM
- BLK (BLK proto-oncogene, Src family tyrosine kinase): Kd 1.5 nM
- BMPR1A (bone morphogenetic protein receptor type 1A): Kd 170.0 nM
- BMPR1B (bone morphogenetic protein receptor type 1B): Kd 4.0 nM
- BMX (BMX non-receptor tyrosine kinase): Kd 32.0 nM
- BRAF (B-Raf proto-oncogene, serine/threonine kinase): Kd 4.4 nM; Kd 5.7 nM
- BTK (Bruton tyrosine kinase): Kd 220.0 nM
- CDC42BPG (CDC42 binding protein kinase gamma): Kd 250.0 nM
- COQ8A (coenzyme Q8A): Kd 910.0 nM
- COQ8B (coenzyme Q8B): Kd 27.0 nM
- CSF1R (colony stimulating factor 1 receptor): Kd 0.67 nM
- CSK (C-terminal Src kinase): Kd 60.0 nM
- DDR1 (discoidin domain receptor tyrosine kinase 1): Kd 2.4 nM
- DDR2 (discoidin domain receptor tyrosine kinase 2): Kd 12.0 nM
- EGFR (epidermal growth factor receptor): Kd 530.0 nM; Kd 630.0 nM; Kd 860.0 nM; Kd 1000.0 nM
- EIF2AK4 (eukaryotic translation initiation factor 2 alpha kinase 4): Kd 26.0 nM
- EPHA1 (EPH receptor A1): Kd 6.5 nM
- EPHA2 (EPH receptor A2): Kd 3.8 nM
- EPHA3 (EPH receptor A3): Kd 7.6 nM
- EPHA4 (EPH receptor A4): Kd 8.3 nM
- EPHA5 (EPH receptor A5): Kd 14.0 nM
- EPHA6 (EPH receptor A6): Kd 70.0 nM
- EPHA8 (EPH receptor A8): Kd 5.9 nM
- EPHB1 (EPH receptor B1): Kd 4.4 nM
- EPHB2 (EPH receptor B2): Kd 19.0 nM
- EPHB3 (EPH receptor B3): Kd 340.0 nM
- EPHB4 (EPH receptor B4): Kd 12.0 nM
- EPHB6 (EPH receptor B6): Kd 2.0 nM
- ERBB3 (erb-b2 receptor tyrosine kinase 3): Kd 140.0 nM
- ERBB4 (erb-b2 receptor tyrosine kinase 4): Kd 940.0 nM
- FES (FES proto-oncogene, tyrosine kinase): Kd 680.0 nM
- FGFR1 (fibroblast growth factor receptor 1): Kd 62.0 nM
- FGFR2 (fibroblast growth factor receptor 2): Kd 31.0 nM
- FGFR3 (fibroblast growth factor receptor 3): Kd 46.0 nM; Kd 48.0 nM
- FGFR4 (fibroblast growth factor receptor 4): Kd 490.0 nM
- FGR (FGR proto-oncogene, Src family tyrosine kinase): Kd 2.4 nM
- FLT1 (fms related receptor tyrosine kinase 1): Kd 23.0 nM
- FLT3 (fms related receptor tyrosine kinase 3): Kd 130.0 nM; Kd 150.0 nM; Kd 780.0 nM
- FLT4 (fms related receptor tyrosine kinase 4): Kd 740.0 nM
- FRK (fyn related Src family tyrosine kinase): Kd 4.1 nM
- FYN (FYN proto-oncogene, Src family tyrosine kinase): Kd 4.9 nM
- GAK (cyclin G associated kinase): Kd 8.2 nM
- HCK (HCK proto-oncogene, Src family tyrosine kinase): Kd 3.3 nM
- JAK1 (Janus kinase 1): Kd 330.0 nM
- JAK2 (Janus kinase 2): Kd 100.0 nM
- JAK3 (Janus kinase 3): Kd 510.0 nM
- KDR (kinase insert domain receptor): Kd 690.0 nM
- KIT (KIT proto-oncogene, receptor tyrosine kinase): Kd 1.8 nM; Kd 68.0 nM; Kd 3.7 nM; Kd 59.0 nM
- LCK (LCK proto-oncogene, Src family tyrosine kinase): Kd 1.1 nM
- LIMK1 (LIM domain kinase 1): Kd 990.0 nM
- LIMK2 (LIM domain kinase 2): Kd 310.0 nM
- LYN (LYN proto-oncogene, Src family tyrosine kinase): Kd 2.2 nM
- MAP2K1 (mitogen-activated protein kinase kinase 1): Kd 830.0 nM
- MAP2K4 (mitogen-activated protein kinase kinase 4): Kd 330.0 nM
- MAP2K5 (mitogen-activated protein kinase kinase 5): Kd 58.0 nM
- MAP3K11 (mitogen-activated protein kinase kinase kinase 11): Kd 550.0 nM
- MAP3K19 (mitogen-activated protein kinase kinase kinase 19): Kd 240.0 nM
- MAP3K2 (mitogen-activated protein kinase kinase kinase 2): Kd 630.0 nM
- MAP3K20 (mitogen-activated protein kinase kinase kinase 20): Kd 300.0 nM
- MAP3K3 (mitogen-activated protein kinase kinase kinase 3): Kd 430.0 nM
- MAP3K4 (mitogen-activated protein kinase kinase kinase 4): Kd 56.0 nM
- MAP3K9 (mitogen-activated protein kinase kinase kinase 9): Kd 410.0 nM
- MAP4K1 (mitogen-activated protein kinase kinase kinase kinase 1): Kd 210.0 nM
- MAP4K3 (mitogen-activated protein kinase kinase kinase kinase 3): Kd 390.0 nM
- MAP4K4 (mitogen-activated protein kinase kinase kinase kinase 4): Kd 880.0 nM
- MAP4K5 (mitogen-activated protein kinase kinase kinase kinase 5): Kd 230.0 nM
- MAPK11 (mitogen-activated protein kinase 11): Kd 97.0 nM
- MAPK14 (mitogen-activated protein kinase 14): Kd 67.0 nM
- MAPK6 (mitogen-activated protein kinase 6): Kd 170.0 nM
- MARK3 (microtubule affinity regulating kinase 3): Kd 740.0 nM
- MET (MET proto-oncogene, receptor tyrosine kinase): Kd 850.0 nM; Kd 830.0 nM
- MINK1 (misshapen like kinase 1): Kd 600.0 nM
- MYLK (myosin light chain kinase): Kd 140.0 nM
- MYLK2 (myosin light chain kinase 2): Kd 190.0 nM
- NEK2 (NIMA related kinase 2): Kd 110.0 nM
- NEK5 (NIMA related kinase 5): Kd 890.0 nM
- NLK (nemo like kinase): Kd 35.0 nM
- PDGFRA (platelet derived growth factor receptor alpha): Kd 5.6 nM
- PDGFRB (platelet derived growth factor receptor beta): Kd 1.4 nM
- PIP4K2C (phosphatidylinositol-5-phosphate 4-kinase type 2 gamma): Kd 230.0 nM
- PKMYT1 (protein kinase, membrane associated tyrosine/threonine 1): Kd 44.0 nM
- PTK6 (protein tyrosine kinase 6): Kd 48.0 nM
- RAF1 (Raf-1 proto-oncogene, serine/threonine kinase): Kd 23.0 nM
- RET (ret proto-oncogene): Kd 71.0 nM; Kd 53.0 nM
- RIPK2 (receptor interacting serine/threonine kinase 2): Kd 16.0 nM
- SIK1 (salt inducible kinase 1): Kd 6.5 nM
- SIK2 (salt inducible kinase 2): Kd 26.0 nM
- SIK3 (SIK family kinase 3): Kd 99.0 nM
- SRC (SRC proto-oncogene, non-receptor tyrosine kinase): Kd 0.71 nM
- SRMS (src-related kinase lacking C-terminal regulatory tyrosine and N-terminal myristylation sites): Kd 600.0 nM
- STK35 (serine/threonine kinase 35): Kd 360.0 nM
- STK36 (serine/threonine kinase 36): Kd 290.0 nM
- SYK (spleen associated tyrosine kinase): Kd 410.0 nM
- TAOK1 (TAO kinase 1): Kd 810.0 nM
- TAOK2 (TAO kinase 2): Kd 440.0 nM
- TAOK3 (TAO kinase 3): Kd 390.0 nM
- TEC (tec protein tyrosine kinase): Kd 600.0 nM
- TEK (TEK receptor tyrosine kinase): Kd 280.0 nM
- TESK1 (testis associated actin remodelling kinase 1): Kd 79.0 nM
- TGFBR2 (transforming growth factor beta receptor 2): Kd 270.0 nM
- TNIK (TRAF2 and NCK interacting kinase): Kd 430.0 nM
- TNK1 (tyrosine kinase non receptor 1): Kd 360.0 nM
- TNK2 (tyrosine kinase non receptor 2): Kd 27.0 nM
- TNNI3K (TNNI3 interacting kinase): Kd 47.0 nM
- TXK (TXK tyrosine kinase): Kd 35.0 nM
- TYK2 (tyrosine kinase 2): Kd 430.0 nM
- TYRO3 (TYRO3 protein tyrosine kinase): Kd 450.0 nM
- WEE1 (WEE1 G2 checkpoint kinase): Kd 71.0 nM
- WEE2 (WEE2 oocyte meiosis inhibiting kinase): Kd 57.0 nM
- YES1 (YES proto-oncogene 1, Src family tyrosine kinase): Kd 2.3 nM
